Organism: Homo sapiens
Source: Human Phenotype Ontology gene annotations

Genes with this phenotype in their diseases (2):
- COL10A1 (collagen type X alpha 1 chain): Metaphyseal chondrodysplasia, Schmid type (ORPHA:174, frequent); Schmid metaphyseal chondrodysplasia (OMIM:156500)
- HDAC6 (histone deacetylase 6): X-linked dominant chondrodysplasia, Chassaing-Lacombe type (OMIM:300863)

Phenotype: Metaphyseal cupping of proximal phalanges
Metaphyseal cupping affecting the proximal phalanges.
Identifier: HP:0006208
Parent terms: is a Metaphyseal cupping
